Organism: Mus musculus
Source: miEAA, GO Annotations indirect mature

microRNAs (41):
- mmu-miR-216a-5p
- mmu-miR-490-3p
- mmu-miR-3473c
- mmu-miR-467f
- mmu-miR-503-3p
- mmu-miR-5135
- mmu-miR-1a-3p
- mmu-miR-326-3p
- mmu-miR-709
- mmu-miR-330-5p
- mmu-miR-671-5p
- mmu-miR-669c-3p
- mmu-miR-301b-3p
- mmu-miR-1894-5p
- mmu-miR-9-5p
- mmu-miR-1199-5p
- mmu-miR-672-3p
- mmu-miR-3971
- mmu-miR-34b-3p
- mmu-miR-3071-5p
- mmu-miR-206-3p
- mmu-miR-425-5p
- mmu-miR-17-5p
- mmu-miR-144-3p
- mmu-miR-9-3p
- mmu-miR-669d-5p
- mmu-miR-324-3p
- mmu-miR-298-5p
- mmu-miR-16-1-3p
- mmu-miR-222-3p
- mmu-miR-19b-3p
- mmu-miR-5119
- mmu-miR-7212-3p
- mmu-miR-8118
- mmu-miR-466f-3p
- mmu-miR-181a-5p
- mmu-miR-3089-5p
- mmu-miR-1195
- mmu-miR-7b-5p
- mmu-miR-760-5p
- mmu-miR-466q

microRNA set: regulation of atrial cardiac muscle cell membrane depolarization (GO:0060371)
